# indirect flight muscle

Organism: Drosophila melanogaster
Source: Alliance of Genome Resources curated wild-type expression

Muscle involved in flight that is not directly attached to the wing base. It derives from an indirect flight muscle precursor cell of the wing disc (Sudarsan et al., 2001).

Genes expressed here (5):
- mbl (muscleblind): (adult stage, immunohistochemistry) PMID:23118342
- TBPH (TAR DNA-binding protein-43 homolog): (adult stage, immunohistochemistry) PMID:23118342
- Act88F (Actin 88F): (adult stage, in situ reporter) PMID:32415060
- bsf (bicoid stability factor): (adult stage, immunohistochemistry) PMID:23118342
- salm (spalt major): (adult stage, immunohistochemistry) PMID:36333356

Further genes annotated to more specific terms (75):
Rbf, sing, bt, mbc, ewg, ste24a, babo, b, betaTub60D, Dgk, Zasp66, VAChT, Mef2, blow, neur, Obsc, Klp68D, bru1, zormin, Zasp67, RhoGAP68F, Lnk, Syt12, Gdap1, nerfin-1,
Cf2, Tig, RyR, sals, ebd1, Vha16-1, cpb, CG4239, Vha68-1, Rbfox1, Bx, wupA, Actn, Tm1, Cyt-b5-r, GstS1, Mlc1, Mhc, Act79B, Opa1, unc-45, Strn-Mlck, dia, TpnC4, up,
sns, sd, Cyfip, qm, sls, superdeath, nrv1, fln, DAAM, htl, Atpalpha, tmod, Akt, SCAR, mib2, dsx, vg, nrm, kirre, Scp1, Coq2, Zasp52, Itpr, fliI, TpnC41C

Identifier: FBbt:00058882
Synonyms: fibrillar muscle; IFM
Parent terms: is a flight muscle
Child terms with annotated genes: indirect flight muscle cell (78); flight power muscle (15); tergopleural muscle (1); mesothoracic pleurosternal muscle (2); mesothoracic tergotrochanter muscle (14)
